Organism: Homo sapiens
Source: Gene Ontology annotations
Aspect: molecular function
Evidence codes: IDA direct assay; IEA electronic annotation; IMP mutant phenotype; NAS non-traceable author statement

Genes annotated directly (2):
- CGA (glycoprotein hormones, alpha polypeptide): contributes to, IDA (directly positively regulates follicle-stimulating hormone receptor activity) PMID:36720854 | enables, IDA PMID:24692546; IDA PMID:2494176; IEA
- FSHB: contributes to, IDA (directly positively regulates follicle-stimulating hormone receptor activity) PMID:36720854 | enables, IMP PMID:11514332; IDA PMID:24692546; IDA PMID:2494176

Complexes and other annotated entities (1):
- Follicle-stimulating hormone complex: enables, NAS PMID:11222739

GO term: follicle-stimulating hormone activity
The action characteristic of follicle-stimulating hormone (FSH), a gonadotrophic glycoprotein hormone secreted, in mammals, by the anterior pituitary gland. Upon receptor binding, FSH stimulates growth of Graafian follicles in the ovaries in females, and stimulates the epithelium of the seminiferous tubules to increase spermatogenesis.
Identifier: GO:0016913
Synonyms: follicle stimulating hormone activity; follitropin activity; FSH activity
Parent terms: is a hormone activity
